negative regulation of endothelial cell migration
Mus musculus, Gene Ontology annotations

Any process that decreases the rate, frequency, or extent of the orderly movement of an endothelial cell into the extracellular matrix to form an endothelium.

Identifier: GO:0010596
Parent terms: is a regulation of endothelial cell migration; is a negative regulation of cell migration
Regulates: negatively regulates endothelial cell migration
Child terms with annotated genes: negative regulation of blood vessel endothelial cell migration (35); negative regulation of endothelial cell chemotaxis (4)
Aspect: biological process
Evidence codes: IEA electronic annotation; IMP mutant phenotype; ISO sequence orthology; ISS sequence or structural similarity

Genes annotated directly (12):
- Csprs (component of Sp100-rs): involved in, ISO
- Patz1 (POZ (BTB) and AT hook containing zinc finger 1): involved in, IMP (part of cellular response to glucose stimulus) PMID:27983982
- Ager (advanced glycosylation end product-specific receptor): involved in, ISO
- Serpinf1 (serine (or cysteine) peptidase inhibitor, clade F, member 1): involved in, ISO; IEA
- Sp100 (nuclear antigen Sp100): involved in, ISS; ISO
- Dab2ip (disabled 2 interacting protein): involved in, IMP PMID:19033661; IEA; ISO
- Thbs1 (thrombospondin 1): involved in, ISO
- Vash1 (vasohibin 1): acts upstream of or within, ISO
- Nr2f2 (nuclear receptor subfamily 2, group F, member 2): acts upstream of, ISO
- Dcn (decorin): acts upstream of or within, ISO
- Svbp (small vasohibin binding protein): acts upstream of or within, ISO
- Adamts9 (ADAM metallopeptidase with thrombospondin type 1 motif 9): involved in, IMP (occurs in brain microvascular endothelial cell) PMID:20093484

Genes annotated directly: involved in, ISS; IEA; ISO (5):
Krit1, Adgrb1, Dll4, Ptprm, Synj2bp

Genes annotated directly: involved in, IEA; ISO (8):
- Acvrl1 (activin A receptor, type II-like 1)
- Apoe (apolipoprotein E)
- Apoh (apolipoprotein H)
- Bmp10 (bone morphogenetic protein 10)
- Dnaja4 (DnaJ heat shock protein family (Hsp40) member A4)
- Gdf2 (growth differentiation factor 2)
- Slit2 (slit guidance ligand 2)
- Stc1 (stanniocalcin 1)

Further genes annotated to more specific terms (31):
Pik3r2 Rgcc Csnk2b Mecp2 Map2k5 Tgfb1 Rhoa Tbxa2r Angpt2 Mmrn2 Angpt4 Mef2c Pdcd10 Stard13 Fgf2 Notch1 Atp2b4 Card10 Prl7d1 Spred1 Hmgb1 Cxcl13 Pparg Tnf Gadd45a
Klf4 Jup Itgb1bp1 Hrg Meox2 Hdac5
